# il12rb2

Organism: Homo sapiens
Source: Harmonizome dataset GeneRIF Biological Term Annotations
Set type: biological term
Association: gene-biological term associations from literature-supported statements describing functions of genes
Measurement: association by literature curation

interleukin 12 receptor, beta 2. The protein encoded by this gene is a type I transmembrane protein identified as a subunit of the interleukin 12 receptor complex. The coexpression of this and IL12RB1 proteins was shown to lead to the formation of high-affinity IL12 binding sites and reconstitution of IL12 dependent signaling. The expression of this gene is up-regulated by interferon gamma in Th1 cells, and plays a role in Th1 cell differentiation. The up-regulation of this gene is found to be associated with a number of infectious diseases, such as Crohn's disease and leprosy, which is thought to contribute to the inflammatory response and host defense. Several transcript variants encoding different isoforms and non-protein coding transcripts have been found for this gene. [provided by RefSeq, Apr 2012] (NCBI Entrez Gene Database, 3595)

Genes (7):
CCL20, IL12RB2, IL17A, IL1B, IL1RN, IL2, IL23R
